Disease: mucopolysaccharidosis III
Species: Caenorhabditis elegans
Database: Alliance of Genome Resources disease annotations
Description: A mucopolysaccharidosis characterized by a deficiency of the lysosomal enzyme resulting in incomplete breakdown of the heparan sulfate sugar chain.
Identifier: DOID:12801
Synonyms: acetyl CoA:alpha glucosaminide N-acetyltransferase deficiency; heparan sulfate sulfatase deficiency; Mucopolysaccharidosis 3; mucopolysaccharidosis, MPS-III; N-acetyl-alpha-D-glucosaminidase deficiencies; N Acetyl alpha D Glucosaminidase Deficiency
Parent terms: is a mucopolysaccharidosis
Child terms with annotated genes: mucopolysaccharidosis type IIIB (1)
Evidence codes: IEA electronic annotation

Associated genes (2):
- K09E4.4 (Alpha-N-acetylglucosaminidase): marker via orthology, IEA based on NAGLU (Hsa) | implicated via orthology, IEA based on NAGLU (Hsa), Naglu (Mmu)
- Y65B4A.8 (Cytidyltransferase-like domain-containing protein): implicated via orthology, IEA based on COASY (Hsa)
